Organism: Mus musculus
Source: miEAA, GO Annotations indirect mature

microRNAs (11):
- mmu-miR-377-3p
- mmu-miR-342-3p
- mmu-miR-542-3p
- mmu-miR-704
- mmu-miR-466q
- mmu-miR-466f-5p
- mmu-miR-466f-3p
- mmu-miR-3100-3p
- mmu-miR-467f
- mmu-miR-672-3p
- mmu-miR-669c-3p

microRNA set: pre-B cell allelic exclusion (GO:0002331)
